TM4SF18
Homo sapiens, miEAA, miRTarBase mature

microRNAs (8):
hsa-miR-4800-5p, hsa-miR-525-5p, hsa-miR-6861-3p, hsa-miR-3180-5p, hsa-miR-492, hsa-miR-659-5p, hsa-miR-520a-5p, hsa-miR-4535
